# GOBP_MITOTIC_CHROMOSOME_MOVEMENT_TOWARDS_SPINDLE_POLE

Organism: Mus musculus
Source: MSigDB 2026.2.Mm, GO biological process

mitotic chromosome movement towards spindle pole

Members (5):
Kpnb1, Cenpe, Katnb1, Kif18b, Kif18a

Exact source: GO:0007079
